# METTL6

Organism: Homo sapiens
Source: miEAA, miRTarBase mature

microRNAs (24):
hsa-let-7a-5p, hsa-miR-1275, hsa-miR-3150b-3p, hsa-miR-3175, hsa-miR-4505, hsa-miR-4525, hsa-miR-4665-5p, hsa-miR-4723-5p, hsa-miR-4731-5p, hsa-miR-4784, hsa-miR-5010-5p, hsa-miR-5698, hsa-miR-5787, hsa-miR-6085, hsa-miR-625-5p, hsa-miR-637, hsa-miR-6783-5p, hsa-miR-6824-5p, hsa-miR-6825-5p, hsa-miR-6870-5p, hsa-miR-7106-5p, hsa-miR-7109-5p, hsa-miR-7111-5p, hsa-miR-765
